# Ehlers-Danlos syndrome classic type 1

Organism: Mus musculus
Source: Alliance of Genome Resources disease annotations
Evidence codes: IEA electronic annotation; TAS traceable author statement

An Ehlers-Danlos syndrome that is characterized by loose-jointedness and fragile, bruisable skin that heals with peculiar 'cigarette-paper' scars and that has material basis in heterozygous mutation in the collagen alpha-1(V) gene (COL5A1) on chromosome 9q34.

Associated genes (3):
- Col5a2 (collagen, type V, alpha 2): implicated, TAS (Col5a2<tm1.2Dgr>) PMID:25987251
- Lum (lumican): implicated, TAS (Lum<tm1Chak>) PMID:9606218
- Col5a1 (collagen, type V, alpha 1): implicated, TAS (Col5a1<em1Brle>) PMID:34740257; TAS (Col5a1<tm1Rjw>) PMID:15383546; TAS (Col5a1<tm1Rjw>) PMID:16492673; 1 more | implicated via orthology, IEA based on COL5A1 (Hsa)

Identifier: DOID:14720
Synonyms: EDS1; EDSCL1; EDS I; Ehlers-Danlos syndrome, classic severe form; Ehlers-Danlos syndrome, classic type; Ehlers-Danlos syndrome, Gravis type
Parent terms: is a autosomal dominant disease; is a Ehlers-Danlos syndrome
